GO term: 3-dehydroquinate synthase activity
Species: Candida tropicalis MYA-3404
Database: Gene Ontology annotations
Description: Catalysis of the reaction: 7-phospho-2-dehydro-3-deoxy-D-arabino-heptonate = 3-dehydroquinate + phosphate.
Identifier: GO:0003856
Parent terms: is a carbon-oxygen lyase activity, acting on phosphates
Aspect: molecular function
Evidence codes: IEA electronic annotation

Genes annotated directly (1):
- ARO1 (Aro1p): enables, IEA
